# adenosylcobinamide kinase activity

Organism: Pseudomonas aeruginosa PAO1
Source: Gene Ontology annotations
Aspect: molecular function
Evidence codes: IEA electronic annotation

Catalysis of the reaction: RTP + adenosylcobinamide = adenosylcobinamide phosphate + RDP (where RTP is either ATP or GTP).

Genes annotated directly (1):
- cobP (bifunctional adenosylcobinamide kinase/adenosylcobinamide-phosphate guanylyltransferase): enables, IEA

Identifier: GO:0043752
Synonyms: cobinamide kinase activity; RTP:adenosylcobinamide phosphotransferase activity
Parent terms: is a kinase activity; is a phosphotransferase activity, alcohol group as acceptor
